Factor: HOXB6 (homeobox B6)
Species: Homo sapiens
Database: GTRD 20.06
Method: at least one ChIP-seq meta-cluster of the factor in the promoter, -1000 to +100 bp from the transcription start site

Bound genes (702):
ABT1, ATP5MJ, PDLIM5, AP001160.3, MIR4757, TRMT10A, RSPH1, AP1S1, PMF1-BGLAP, METTL4, XRCC5, AC010319.3, ASB8, SYMPK, HCFC1R1, THAP12, HILPDA, ENSG00000273184, MRFAP1L2, SMG9, DYNC2I1, USP8, MAN1B1, CZIB, SLC33A1,
KIAA0825, CSNK1G1, NDC1, TIGD4, TECR, WDCP, PIGF, PCSK5, TUBG1, EPS15L1, G3BP2, TMEM250, IRAK1BP1, CLCN6, HAUS3, RPL9, EWSAT1, TMEM179B, BTBD19, ACAP2, UIMC1, RSBN1L, PDCD6IP, DNAJC3-DT, LGMN,
NAXE, IRAG1-AS1, MET, PPFIA3, SH2D3A, MCCC1, NBN, RAB11A, MKNK1, DDIAS, ATAD1, DHRS7B, C12orf75, RETREG3, EFNA4, BSCL2, IFT122, FXYD5, LINC02166, RRM2B, SUPT7L, GPR39, PREPL, TSGA10, OSGEPL1-AS1,
AC009133.4, PI4K2A, ENSG00000272772, DELE1, TIMELESS, TMEM134, WDR73, RNF141, BAIAP2, EFEMP2, SF3B1, LRRC56, SNORD59A, ENSG00000280607, PCM1, PMF1, FBXO15, EPS8, LINC02482, MRPS27, RSPH3, GFOD2, EXOC8, PPM1F, SMG7,
EPRS1, NF2, RAB10, GOPC, ENSG00000186301, OSER1-DT, FTO, ZNF195, HMGN1, ZSCAN21, PRC1, CFAP68, RARS1, USO1, MBLAC2, DESI1, MIR200C, ACP1, OSER1, DNAJA3, CCPG1, STARD5, HEMK2, CCDC30, SH3YL1,
EID2B, SYNGR4, LDAH, PDRG1, ENSG00000244649, VTA1, SETD4, UBXN7, NBPF1, PPA1, WDR20, FNIP1, GSS, S100A6, MAP3K14, B3GAT3, IFT172, CHERP, UBAC2-AS1, TASOR2, TIPIN, MACROD2, ZNF277, CFL1P1, UFSP2,
TAF13, PIK3C2B, ODAD1, FOXA3, SETD9, AL355075.4, WEE1, ZBED5, AC013565.3, SMG7-AS1, SETDB1, RPL37, LINC00886, LRRC23, RNPC3, EXOSC8, SLTM, ENSG00000253695, POLG2, STX12, ENSG00000279753, AC004895.1, PRR13, FAM222A-AS1, GUK1,
NME1-NME2, AC133552.5, TPRG1L, HSD17B12, CHD2, WDR55, ARMC2, CNOT11, RPP14, TRIAP1, FOXN2, ENSG00000258529, AANAT, FAM220A, GAB1, HRAS, MCOLN1, ENSG00000272205, GAPDH, ENSG00000223797, PBRM1, CACUL1, TIMM21, GANC, AL118558.3,
ARMC10, ENSG00000258999, RFX1, RRAGC-DT, TFG, RN7SKP175, AL354707.1, ENSG00000196096, STAT2, ZMAT5, MYOM2, DOCK4, SNED1, THOC6, ENSG00000245910, NME9, OAZ2, HASPIN, SYN2, GRPEL1, AC016526.4, ARF3, SRRM5, ENSG00000279152, IQCC,
LOC124907725, NUCB1, AC025766.1, XPR1, TP53I3, C2orf15, SKA1, CRIPT, AC022098.4, LTAP1, LINC01978, ENSG00000255966, AC137630.3, CDK5, NABP2, GSDMD, XRCC2, TCTA, MRPL1, ENSG00000237276, PTPN13, PTEN, MRRF, ENSG00000224505, SOD2,
USP14, HBP1, RNF41, ABCA7, SDCBP, AC067930.1, TRIM37, HMGB3P22, LARS1, POLN, EFNA4-EFNA3, CFAP43, NME1, BDP1, ZC3H10, IMPDH2, G3BP1, MT1X, RPF2, SCAF11, CORO7-PAM16, ARF4, ULK4, HMGCR, TPGS2,
P4HA1, SELENOK, TMEM62, COQ10B, TNKS, KAZALD1, PIERCE2, HNRNPA0, SERF2, ZNF337-AS1, TMEM198B, IARS1, HAUS5-DT, DPP8, TSEN2, DNAJC8, KAZALD1-DT, ENSG00000260526, C14orf119, RHOC, DYNLT4, LOC105370921, THAP8, BISPR, SLC50A1,
ABCF2, ERBB3, MRPS17, CHURC1-FNTB, RNF32-DT, MTHFR, NDUFB3, IWS1, APTR, TMEM69, RSPH14, MDM2, RBBP8, U2AF2, ERCC1, AC004771.4, PPP2R1A, INTS13, RAB3GAP2, UQCRC1, DDX21, MIR3912, AC020978.4, GADD45G, PCCB,
HOXB7, TULP3, ATP6V1C1, MAPRE3, TMEM143, TBC1D8, HAUS5, ZNF593, NCR3LG1, HSD17B4, FITM2, ZFP36L2, DNMBP, ZC3H3, EFHC1, RNF139, INO80, FBXW7, DIAPH1, LOC124900339, HSP90AA1, CEP70, DNAL1, LINS1, KNL1,
PPP2R3B, ZDHHC16, LOC105371430, PCGF1, FBXL13, SRRT, EIF3M, NFX1, TTC5, ENSG00000279584, ADPGK, C1orf74, FADS1, GSTO1, TMCC3, LARP4, RPL21, EXOSC1, EDEM3, ANKHD1-EIF4EBP3, ENSG00000259595, ENSG00000275294, TSN, S100A11, NMRAL1,
OCIAD1, DLG4, PARP2, RNGTT, CHCHD3, GPRC5D-AS1, IFT70A, ATP5F1B, UBAP2L, UBAC2, TRMO, C1orf226, SCYL2, ANKHD1, ESYT1, PPP5C, VPS13A, CHMP2A, ELP5, TFB1M, TAGAP-AS1, C18orf54, ELP3, AC008897.2, ASCC3,
GOLGA5, PKN2, B9D1, PSMD3, SPRTN, LIAS, TTLL4, RAB5IF, GPI, FDXACB1, DNAJB1, HSD17B1-AS1, DNAJC14, MIR4453HG, SLC35E3, CASC11, TOP2A, HNRNPK, TOMM34, CALCOCO2, RNASEH1, CDIN1, POLR3G, TMEM65, EHD1,
POU2F1, ATP5ME, ANKRD26, KCNK7, PRCP, CRBN, RNPC3-DT, H2BC26, CBX8, GATC, ARPC5L, ENSG00000260000, WASHC4, TBC1D19, MIR200CHG, MYSM1, WDR35, ODAD3, AC010504.1, ABITRAM, HILPDA-AS1, RETSAT, RFX2, MYL5, CNDP2,
AL356019.1, PCLO, DNAJC3, ENSG00000272822, GIPC2, MRPL27, UQCC5, NCBP2AS2, RSPH1-DT, MBD4, BCKDHA, PRMT5, RABGEF1, MIGA1, TPT1, SEMA4B, PINX1, HTD2, FAABTP, AC016257.1, HACD3, ELOVL1, CARS2, MRPL44, AC142472.1,
FICD, SHLD3, TMEM144, MARCHF3, AC079447.1, PACC1, PLD3, CHD4, MRPL55, SLC12A9, DCAF7, PGM1, RBM18, ACADVL, KIFAP3, ETNK1-DT, WDR35-DT, HOXA-AS3, CENPW, CEP152, SPAG7, AATF, TMEM218, CFAP96, YWHAZ,
TP53BP1, ENSG00000260806, MAGOHB, CCDC34, ATP6V0D1, AC104187.1, ENSG00000246323, LYAR, PNPLA6, STARD3, LOC100652758, COX7C, TMEM87A, C16orf46, ABHD2, HSPA14, CNTFR-AS1, ZHX1-C8orf76, STX6, PAPOLA, INO80C, PPP2CA, RNASEH1-DT, SAE1, NIPA2,
ZNF33B, DCP1B, ENSG00000259827, ZBTB45, PPRC1, TOLLIP, TIMM8A, EIF3E, LIAT1, ENSG00000245059, TCAIM, AC106028.2, EFR3B, ENSG00000224086, APEH, ETNK1, OSGEPL1, SLC4A2, FUBP1, FAM185A, DEPDC4, HEXIM1, LSM4, HIP1R, ZRANB3,
AC112220.2, BST2, USP40, TRIM23, ATP8B1, ALAS1, TIPARP, ZNF576, KIAA1191, AC116351.2, CROCCP2, TRMT61B, ZNF862, NCBP2, CEP41, HEXIM2, RAD52, AC068205.2, SSBP2, HMOX2, PRKCSH, CDNF, MVB12A, ZHX1, CLN8,
XRCC6, RNF32, ENSG00000257512, ENSG00000243024, DNAJB12, BAG6, CDK18, C1D, ENSG00000257379, TLDC2, ENSG00000270177, ZNF514, GMNN, ZNF584, QTGAL, UBE2O, ENSG00000272146, KIAA1328, RIC8B, CLN8-AS1, ENSG00000224157, WDR62, ENSG00000246263, NDC80, MKRN1,
AC005342.1, STARD6, SLC25A51, AC027644.3, FDPS, HOMEZ, WDR6, RSU1, MTTP, HNRNPH1, CORO7, CDK13, CTDSPL2, RPGRIP1L, ELP1, ARFIP1, SEH1L, RNU6-92P, GCC2, NANP, RNA5SP21, SYTL2, TMED1, AC008764.6, GPBP1L1,
AL020997.2, AP1AR, ATP10B, RHOA, TRAPPC13, AC073842.2, DNAJB4, GAU1, CDK10, MAP2K1, CTDNEP1, PHPT1, COPS7A, ZBTB49, AC009133.2, SRSF1, MYCBP, EME1, HNMT, DEPDC1-AS1, RNVU1-2, KALRN, ELMOD3, CDK4, DVL2,
ZNF250, ADAM10, EIF3K, LZTFL1, ZBTB17, KICS2, PISD, MAPK10, GVQW3, CZIB-DT, ENSG00000170919, TMEM222, MAP4K1, HPSE, ATF6B, COQ6, SEL1L2, PSAP, RNF139-DT, MSL2, CSNK2A1, DENND4A, MRNIP-DT, FZR1, AKAP9,
ENSG00000280277, SPAG16, SH2D3C, RPPH1, ENSG00000279035, MRNIP, MAN1B1-DT, RDM1, SLC4A1AP, EXOSC5, MAZ, FUS, SAP18, ATP6V0D1-DT, C19orf47, IPO11, NPM1, PRMT5-DT, IRGQ, ALG5, DYNLT1, NLE1, ZBED5-AS1, CHURC1, ENSG00000273217,
LINC01703, LINC03014
